Organism: Sus scrofa
Source: Gene Ontology annotations
Aspect: biological process
Evidence codes: IEA electronic annotation

Genes annotated directly: involved in, IEA (12):
- GPR171 (G protein-coupled receptor 171)
- GPR34 (G protein-coupled receptor 34)
- GPR87 (G protein-coupled receptor 87)
- P2RY1 (purinergic receptor P2Y1)
- P2RY11 (purinergic receptor P2Y11)
- P2RY12 (purinergic receptor P2Y12)
- P2RY13 (purinergic receptor P2Y13)
- P2RY14 (purinergic receptor P2Y14)
- P2RY2 (purinergic receptor P2Y2)
- P2RY4 (pyrimidinergic receptor P2Y4)
- P2RY6 (pyrimidinergic receptor P2Y6)
- PTAFR (platelet activating factor receptor)

GO term: G protein-coupled purinergic nucleotide receptor signaling pathway
A G protein-coupled receptor signaling pathway initiated by an extracellular purine nucleotide binding to its receptor, and ending with the regulation of a downstream cellular process.
Identifier: GO:0035589
Synonyms: G-protein coupled purinergic nucleotide receptor signaling pathway; G-protein coupled purinergic nucleotide receptor signalling pathway; P2Y receptor signaling pathway
Parent terms: is a purinergic nucleotide receptor signaling pathway
